spermine oxidase activity
Macaca mulatta, Gene Ontology annotations

Catalysis of the reaction: H2O + O2 + spermine = 3-aminopropanal + H2O2 + spermidine. Weak activity with N(1)-acetylspermine. The Arabidopsis thaliana enzyme converts norspermine to norspermidine.

Identifier: GO:0052901
Parent terms: is a polyamine oxidase activity
Aspect: molecular function
Evidence codes: IEA electronic annotation

Genes annotated directly (1):
- SMOX (spermine oxidase): enables, IEA
